Organism: Mus musculus
Source: PanglaoDB
Organ: Immune system
Germ layer: Mesoderm

Canonical markers (48):
- Mpl (Mpl proto-oncogene, thrombopoietin receptor)
- Gp9 (glycoprotein 9 platelet)
- Il2ra (interleukin 2 receptor, alpha chain)
- Gata1 (GATA binding protein 1)
- Kif5b (kinesin family member 5B)
- Mafg (Maf bZIP transcription factor G)
- Il21r (interleukin 21 receptor)
- Pecam1 (platelet/endothelial cell adhesion molecule 1)
- Gp1ba (glycoprotein 1b, alpha polypeptide)
- Tlr9 (toll-like receptor 9)
- Tspan9 (tetraspanin 9)
- Ache (acetylcholinesterase)
- Cib1 (calcium and integrin binding 1)
- Cd9 (CD9 antigen)
- Syp (synaptophysin)
- Nfatc1 (nuclear factor of activated T cells, cytoplasmic, calcineurin dependent 1)
- Gp5 (glycoprotein 5 platelet)
- Mrtfb (myocardin related transcription factor B)
- F13a1 (coagulation factor XIII, A1 subunit)
- S100a9 (S100 calcium binding protein A9 (calgranulin B))
- Epor (erythropoietin receptor)
- Il6 (interleukin 6)
- Fli1 (Fli1 proto-oncogene, ETS transcription factor)
- Spon2 (spondin 2, extracellular matrix protein)
- Pde6b (phosphodiesterase 6B, cGMP, rod receptor, beta polypeptide)
- Plek (pleckstrin)
- Gata2 (GATA binding protein 2)
- Cxcr1 (C-X-C motif chemokine receptor 1)
- Prox1 (prospero homeobox 1)
- Matk (megakaryocyte-associated tyrosine kinase)
- Lrp1 (low density lipoprotein receptor-related protein 1)
- Tgfb1 (transforming growth factor, beta 1)
- Rgs18 (regulator of G-protein signaling 18)
- Itga2b (integrin alpha 2b)
- Cxcr4 (C-X-C motif chemokine receptor 4)
- Pparg (peroxisome proliferator activated receptor gamma)
- Alox12 (arachidonate 12-lipoxygenase)
- Cxcr2 (C-X-C motif chemokine receptor 2)
- Lat (linker for activation of T cells)
- Selp (selectin, platelet)
- S100a8 (S100 calcium binding protein A8 (calgranulin A))
- Vwf (Von Willebrand factor)
- Plk3 (polo like kinase 3)
- Treml1 (triggering receptor expressed on myeloid cells-like 1)
- Vegfa (vascular endothelial growth factor A)
- Itgb3 (integrin beta 3)
- Pf4 (platelet factor 4)
- Slamf1 (signaling lymphocytic activation molecule family member 1)

Cell type: Megakaryocytes
